IL5R -> STAT Signaling
Homo sapiens, Enrichr library Elsevier Pathway Collection

Set type: genes taking part in a curated pathway
Resource: http://www.transgene.ru/disease-pathways/

Genes (9):
- CSF2RB (colony stimulating factor 2 receptor subunit beta)
- IL5 (interleukin 5)
- IL5RA (interleukin 5 receptor subunit alpha)
- JAK1 (Janus kinase 1)
- JAK2 (Janus kinase 2)
- STAT1 (signal transducer and activator of transcription 1)
- STAT3 (signal transducer and activator of transcription 3)
- STAT5A (signal transducer and activator of transcription 5A)
- STAT5B (signal transducer and activator of transcription 5B)
